Organism: Homo sapiens
Source: miEAA, GO Annotations indirect mature

microRNAs (2):
- hsa-miR-877-3p
- hsa-miR-7-5p

microRNA set: renal potassium excretion (GO:0036359)
